Promethazine
Homo sapiens, Harmonizome dataset DrugBank Drug Targets

A tertiary amine that is a substituted phenothiazine in which the ring nitrogen at position 10 is attached to C-3 of an N,N-dimethylpropan-2-amine moiety. (Chemical Entities of Biological Interest Ontology, CHEBI_8461)

Link: http://www.drugbank.ca/drugs/DB01069
Set type: drug
Association: protein-drug associations by manual literature curation
Measurement: association by literature curation

Genes (11):
CHRM1, ADRA1A, CHRM5, CHRM3, CALM1, CHRM2, HTR2A, HRH1, CHRM4, DRD2, CYP2B6
